microRNA set: Regulation of TP53 Expression and Degradation
Species: Homo sapiens
Database: miEAA, miRPathDB Reactome mature

microRNAs (51):
hsa-miR-133b, hsa-miR-126-3p, hsa-miR-4661-3p, hsa-miR-4725-5p, hsa-miR-6508-5p, hsa-miR-7973, hsa-miR-16-5p, hsa-miR-99a-5p, hsa-miR-8067, hsa-miR-143-3p, hsa-miR-100-5p, hsa-miR-30c-5p, hsa-miR-92a-1-5p, hsa-miR-31-3p, hsa-miR-30b-5p, hsa-miR-653-5p, hsa-miR-345-3p, hsa-miR-301b-3p, hsa-miR-223-3p, hsa-miR-4639-5p, hsa-miR-21-5p, hsa-miR-29b-3p, hsa-miR-130a-3p, hsa-miR-125a-5p, hsa-miR-651-3p,
hsa-miR-29a-3p, hsa-miR-4756-3p, hsa-miR-222-3p, hsa-miR-654-3p, hsa-miR-6505-5p, hsa-miR-632, hsa-miR-4288, hsa-miR-3666, hsa-miR-935, hsa-miR-454-3p, hsa-miR-376c-3p, hsa-miR-29c-3p, hsa-miR-185-5p, hsa-miR-8068, hsa-miR-361-5p, hsa-miR-10b-5p, hsa-miR-24-3p, hsa-miR-125b-5p, hsa-miR-106a-5p, hsa-miR-184, hsa-miR-365a-3p, hsa-miR-301a-3p, hsa-miR-2054, hsa-miR-18a-5p, hsa-miR-6716-5p,
hsa-miR-4295
